Compound: ditiocarb
Species: Homo sapiens
Database: DrugCentral

Targets (9):
- CA1 (carbonic anhydrase 1): pKi 6.1; enzyme
- CA12 (carbonic anhydrase 12): pKi 5.96; enzyme
- CA2 (carbonic anhydrase 2): pKi 5.51; enzyme
- CA4 (carbonic anhydrase 4): pKi 5.19; enzyme
- CA9 (carbonic anhydrase 9): pKi 5.85; enzyme
- CYP2E1 (cytochrome P450 family 2 subfamily E member 1): pIC50 6.07; enzyme
- EHMT1 (euchromatic histone lysine methyltransferase 1): pIC50 4.09; enzyme
- EHMT2 (euchromatic histone lysine methyltransferase 2): pIC50 5.04; enzyme
- GSDMD (gasdermin D): pIC50 6.4; unclassified
